GO term: neurotrophin receptor binding
Species: Gallus gallus
Database: Gene Ontology annotations
Description: Binding to a neurotrophin receptor.
Identifier: GO:0005165
Parent terms: is a cytokine receptor binding
Child terms with annotated genes: neurotrophin TRK receptor binding (6)
Aspect: molecular function
Evidence codes: IEA electronic annotation

Genes annotated directly (1):
- NTF3 (neurotrophin 3): enables, IEA

Further genes annotated to more specific terms (6):
EFNA5, FRS2, GRB2, PIK3R1, PLCG1, SHC1
